metal resistance: decreased (cadmium atom)
Saccharomyces cerevisiae S288C, Saccharomyces Genome Database phenotype annotations

Parent terms: is a metal resistance: decreased

Genes whose perturbation gives this phenotype (1):
- NAM7 (ATP-dependent RNA helicase NAM7): null, classical genetics, complete minimal PMID:33955055
